protein binding (part 49 of 61)
Homo sapiens, Gene Ontology annotations

Binding to a protein.

Identifier: GO:0005515
Synonyms: protein amino acid binding
Parent terms: is a binding
Child terms with annotated genes: SNARE binding (98); opsonin binding (21); complement binding (25); farnesylated protein binding (1); G-protein alpha-subunit binding (31); fibronectin binding (29); p53 binding (71); opsin binding (5); dystroglycan binding (12); signaling receptor binding (1356); calmodulin binding (123); lamin binding (17); profilin binding (12); beta-catenin binding (105); cytoskeletal protein binding (962); transcription factor binding (592); Wnt-protein binding (31); growth factor binding (128); enzyme binding (2112); protein domain specific binding (603); cytokine binding (142); clathrin binding (47); cyclin binding (32); hemoglobin binding (9); GTP-dependent protein binding (24); beta-2-microglobulin binding (11); kininogen binding (2); heat shock protein binding (133); translation initiation factor binding (33); G-protein beta-subunit binding (24); G-protein gamma-subunit binding (2); haptoglobin binding (2); ubiquitin-like protein binding (112); copper-dependent protein binding (2); GTPase activating protein binding (12); apolipoprotein binding (18); very-low-density lipoprotein particle binding (5); inhibin binding (4); nodal binding (6); co-receptor binding (13); histone binding (172); identical protein binding (2226); X11-like protein binding (1); ATP-dependent protein binding (7); SMC family protein binding (1); laminin binding (25); proteoglycan binding (40); angiostatin binding (4); phosphatidylinositol 3-kinase binding (27); insulin binding (5); insulin receptor substrate binding (13); transmembrane transporter binding (148); S100 protein binding (14); alpha-catenin binding (11); gamma-catenin binding (12); dynein light chain binding (9); dynein heavy chain binding (14); dynein intermediate chain binding (37); TRAIL binding (5); SMAD binding (79)
Aspect: molecular function
Further genes annotated only to more specific terms: 1014
Evidence codes: IDA direct assay; IMP mutant phenotype; IPI physical interaction; ISS sequence or structural similarity; TAS traceable author statement

Genes annotated directly, continued:
- DIS3: enables, IPI with EXOSC10 PMID:15231747; IPI with EXOSC10 PMID:20531386; IPI with EXOSC2 PMID:20531386; IPI with EXOSC3 PMID:20531386; 7 more
- TCEANC: enables, IPI with FSD2 PMID:25416956; IPI with MID1 PMID:25416956; IPI with SSNA1 PMID:25416956; IPI with ZBTB14 PMID:25416956; 133 more
- SRPX: enables, IPI with PELO (occurs in cytoskeleton) PMID:20406461
- EMC1 (ER membrane protein complex subunit 1): enables, IPI with UniProtKB:P0DTC8 PMID:32353859; IPI with UniProtKB:P0DTC8 PMID:33060197; IPI with UniProtKB:P0DTC8 PMID:36217030
- MLX: enables, IPI with GABARAPL2 PMID:16189514; IPI with UniProtKB:Q2Q067 PMID:22458338; IPI with ZBTB32 PMID:25416956; IPI with GABARAPL2 PMID:25416956; 22 more
- WSB1: enables, IPI with UniProtKB:Q9QZR5 PMID:18093972; IPI with LRRK2 PMID:27273569; IPI with LRRK2 (occurs in Lewy body) PMID:27273569; IPI with VHL PMID:32814053
- MOSPD1: enables, IPI with FAM241B PMID:32296183
- SCARA3: enables, IPI with SYNGR2 PMID:25416956; IPI with APP PMID:32814053; IPI with NDUFV2 PMID:32814053; IPI with COLEC12 PMID:33961781; 1 more
- POLA2: enables, IPI with UniProtKB:P0DTD1-PRO_0000449619 PMID:32353859; IPI with PRPF40A PMID:32814053; IPI with ERN1 PMID:32814053; IPI with LAMP2 PMID:32814053; 10 more
- IRF1: enables, IPI with UniProtKB:P03129 PMID:10702232; IPI with EP300 PMID:15509808; IPI with SUMO1 PMID:17942705; IPI with HCFC2 (has input HCFC2) PMID:28970238; 2 more
- MPP4: enables, IPI with CRB1 PMID:15914641; IPI with PALS1 PMID:15914641
- BAMBI: enables, IPI with NKG7 PMID:32296183
- EFHB: enables, IPI with STIM1 PMID:30481768; IPI with STIM1, ORAI1 PMID:30481768; IPI with ORAI1 PMID:30481768
- TNPO2: enables, IPI with A1CF PMID:12896982; IPI with TERF1 PMID:21044950; IPI with EXOC5 PMID:21516116; IPI with EXOC5 PMID:25416956; 44 more
- PHEX (phosphate regulating endopeptidase X-linked): enables, IPI with MEPE PMID:15664000
- ZSWIM9: enables, IPI with JUNB PMID:20195357
- PTPRG (protein tyrosine phosphatase receptor type G): enables, IPI with PDGFRB PMID:19167335; IPI with CTNNB1 PMID:19167335; IPI with CTNNB1 PMID:21112398; IPI with EGFR PMID:25970784; 22 more
- KRTAP13-2: enables, IPI with FCHO1 PMID:32296183; IPI with CYSRT1 PMID:32296183; IPI with CSKMT PMID:32296183; IPI with VGLL3 PMID:32296183; 72 more
- FUT8: enables, IPI with ZBTB10 PMID:32296183
- GTPBP2: enables, IPI with PRMT5 PMID:23455924; IPI with SUV39H1 PMID:23455924; IPI with KDM1A PMID:23455924; IPI with PRMT6 PMID:23455924; 8 more
- GAGE10: enables, IPI with GMCL1 PMID:32296183
- INSL3: enables, IPI with C12orf57 PMID:32296183
- EXOC6B (exocyst complex component 6B): enables, IPI with EXOC5 PMID:27173435; IPI with SHTN1 PMID:32296183; IPI with EXOC5 PMID:32296183; IPI with EXOC5 PMID:33961781
- GAL3ST3: enables, IPI with RHBDD2 PMID:32296183
- KIR3DL3: enables, IPI with UPK2 PMID:32296183; IPI with VAMP5 PMID:32296183; IPI with C5 PMID:32296183; IPI with CD53 PMID:32296183; 57 more
- TCEANC2 (transcription elongation factor A N-terminal and central domain containing 2): enables, IPI with TNIP1 PMID:25416956; IPI with AGTRAP PMID:25416956; IPI with TNIP1 PMID:31515488; IPI with PICK1 PMID:32296183
- SCRN2: enables, IPI with TINF2 PMID:21044950; IPI with PEX5 PMID:32296183; IPI with UniProtKB:Q6FHY5 PMID:32296183; IPI with KAT5 PMID:32296183
- AUTS2: enables, IPI with EP300 PMID:25519132; IPI with PCGF5 PMID:25519132; IPI with RNF2 PMID:25519132; IPI with PCGF5 PMID:27705803; 7 more
- TMEM97: enables, IPI with NPC1 PMID:19583955; IPI with PGRMC1 PMID:30443021; IPI with LDLR PMID:30443021; IPI with FRMD3 PMID:32296183; 62 more
- SSUH2: enables, IPI with HOXA1 PMID:32296183; IPI with POU6F2 PMID:32296183; IPI with L3MBTL2 PMID:32296183
- ARV1: enables, IPI with SCN3B PMID:28514442; IPI with MUC1 PMID:32296183; IPI with AQP6 PMID:32296183; IPI with EBP PMID:32296183; 10 more
- SKP2: enables, IPI with SKP1 PMID:11099048; IPI with ORC1 (occurs in origin recognition complex) PMID:11931757; IPI with CUL1 (occurs in ubiquitin ligase complex) PMID:12504026; IPI with SKP1 (occurs in ubiquitin ligase complex) PMID:12609982; 51 more
- RUNDC3A: enables, IPI with EIF3E PMID:16189514; IPI with RAP2B PMID:16189514; IPI with AP2M1 PMID:16189514; IPI with AP1M1 PMID:16189514; 41 more
- KIT: enables, IPI with GRB2 PMID:10377264; IPI with GRB7 PMID:10377264; IPI with PTPRU PMID:10397721; IPI with UniProtKB:Q8VBX6 PMID:11018522; 76 more
- PSMC2: enables, IPI with PSMD5 PMID:16189514; IPI with RAD23B PMID:16712842; IPI with PSMC5 PMID:16763564; IPI with PSMD4 PMID:16990800; 34 more
- DDX3Y: enables, IPI with NUDCD2 PMID:28514442; IPI with NUDCD2 PMID:33961781
- CLOCK: enables, IPI with BMAL1 (occurs in nucleus) PMID:11018023; IPI with BMAL2 PMID:11018023; IPI with EP300 PMID:14645221; IPI with CREBBP PMID:14645221; 16 more
- RHOA: enables, IPI with FLNA PMID:10051605; IPI with DGKQ PMID:10066731; IPI with ARHGDIA PMID:10489445; IPI with PPP1R12B PMID:11067852; 75 more
- AKAP8L: enables, IPI with DHX9 PMID:11402034; IPI with UniProtKB:Q9R1C7 PMID:16391387; IPI with HDAC3 PMID:16980585; IPI with RNF43 PMID:18313049; 60 more
- KIF15: enables, IPI with MKI67 PMID:10878014
- PACRG: enables, IPI with MEIG1 PMID:32296183; IPI with KLHL36 PMID:33961781
- INS: enables, IPI with IDE PMID:17051221; IPI with INSR PMID:23302862; IPI with INSR PMID:29512653; IPI with HSPA8 PMID:29764935; 8 more
- GLIS1: enables, IPI with SPRR1A PMID:32296183; IPI with ZDHHC23 PMID:32296183
- GPR62 (G protein-coupled receptor 62): enables, IPI with MTNR1B PMID:28827538; IPI with RAMP1 (occurs in plasma membrane) PMID:39083597; IPI with RAMP2 (occurs in plasma membrane) PMID:39083597
- CCP110: enables, IPI with CDK2 PMID:12361598; IPI with UniProtKB:P0DP23 PMID:16760425; IPI with UniProtKB:P0DP24 PMID:16760425; IPI with UniProtKB:P0DP25 PMID:16760425; 30 more
- TRPV1: enables, IPI with PACS2 PMID:29656858
- KATNA1: enables, IPI with CUL3 PMID:19261606; IPI with KLHL42 PMID:19261606; IPI with CAMSAP2 PMID:24486153; IPI with CAMSAP3 PMID:24486153; 8 more
- CUL2: enables, IPI with CAND1 (occurs in ubiquitin ligase complex) PMID:12504026; IPI with CAND1 (occurs in ubiquitin ligase complex) PMID:12609982; IPI with VHL PMID:15601820; IPI with RBX1 PMID:15601820; 53 more
- GSTM4 (glutathione S-transferase mu 4): enables, IPI with GSTM3 PMID:25416956; IPI with GSTM3 PMID:31515488; IPI with GSTM3 PMID:32296183; IPI with GSTM5 PMID:32296183; 3 more
- WDFY3: enables, IPI with MAP1LC3B (occurs in cytoplasm) PMID:18083104; IPI with SQSTM1 PMID:20168092; IPI with SQSTM1 (occurs in autophagosome) PMID:20168092; IPI with HTT (occurs in nucleus; occurs in nuclear body; occurs in cytosol; occurs in neuronal cell body; occurs in neuron projection) PMID:20417604; 15 more
- UGT1A7: enables, IPI with UGT1A8 PMID:20610558
- THYN1: enables, IPI with SHPK PMID:28514442; IPI with SHPK PMID:33961781
- ZNF668: enables, IPI with ZNF250 PMID:32296183; IPI with ZNF165 PMID:32296183; IPI with BYSL PMID:32296183; IPI with ZNF792 PMID:32296183; 1 more
- BBS2: enables, IPI with PSME3 PMID:16189514; IPI with CCDC28B PMID:16327777; IPI with BBS9 (occurs in cytoplasm) PMID:17574030; IPI with BBS7 PMID:17574030; 36 more
- BCHE: enables, IPI with SMR3B PMID:28514442; IPI with SEC11A PMID:32296183; IPI with KLF11 PMID:32814053; IPI with DNAJB6 PMID:32814053; 7 more
- SLC9A1: enables, IPI with CHP1 PMID:11350981; IPI with TESC PMID:11696366; IPI with TESC PMID:12809501; IPI with CHP1 PMID:15035633; 9 more
- TNK2: enables, IPI with CDC42 PMID:10360579; IPI with CSPG4 PMID:10587647; IPI with CDC42 PMID:11157984; IPI with BCAR1 PMID:17038317; 20 more
- C1QL4: enables, IPI with LEUTX PMID:32296183; IPI with TMPRSS2 PMID:32296183; IPI with SGTA PMID:32296183; IPI with CD53 PMID:32296183; 15 more
- DDX60: enables, IPI with RIGI PMID:21791617; IPI with DHX58 PMID:21791617; IPI with IFIH1 PMID:21791617; IPI with EXOSC4 PMID:21791617; 2 more
- NKX2-1 (NK2 homeobox 1): enables, IPI with CCDC59 PMID:11152647; IPI with NCK1 PMID:17474147; IPI with WWTR1 PMID:19010321
- PAM16: enables, IPI with DNAJC19 PMID:19564938; IPI with DNAJC19 PMID:20053669; IPI with DNAJC15 PMID:23263864; IPI with ARL6IP1 PMID:25416956; 2 more
- GINS1: enables, IPI with GINS4 PMID:17417653; IPI with GINS4 PMID:17652513; IPI with DONSON PMID:32769987; IPI with GINS4 PMID:33961781; 1 more
- CCT7: enables, IPI with PACRG PMID:14532270; IPI with ZNRD2 PMID:25416956; IPI with WRAP53 PMID:25467444; IPI with CCT2 (occurs in nucleus) PMID:28514442; 16 more
- H1-3: enables, IPI with ZNF662 PMID:28514442; IPI with CCNB1IP1 PMID:28514442; IPI with HMGA1 (occurs in nucleus) PMID:30021884; IPI with ZNF662 PMID:33961781; 2 more
- SLC26A6: enables, IPI with NHERF1 PMID:12444019; IPI with NHERF2 PMID:12444019; IPI with CA2 PMID:15990874; IPI with BET1 PMID:32296183; 10 more
- SAP18: enables, IPI with RBM39 PMID:22365833; IPI with PNN PMID:22388736; IPI with INCA1 PMID:25416956; IPI with RBM39 PMID:25416956; 9 more
- NDUFA12 (NADH:ubiquinone oxidoreductase subunit A12): enables, IPI with TMED8 PMID:32296183; IPI with MYO15B PMID:32296183; IPI with SYT4 PMID:32296183
- NCOA1: enables, IPI with UniProtKB:P19785 PMID:10207113; IPI with ESR1 PMID:11682626; IPI with PRMT2 PMID:12039952; IPI with VDR PMID:12403843; 41 more
- MAGED4: enables, IPI with LCN2 PMID:32296183; IPI with INCA1 PMID:32296183; IPI with CEND1 PMID:32296183; IPI with UniProtKB:Q9NVL1-2 PMID:32296183
- JDP2 (Jun dimerization protein 2): enables, IPI with JUNB PMID:18671972; IPI with IRF2BP1 PMID:18671972; IPI with JUNB PMID:20211142; IPI with ATF4 PMID:32296183; 2 more
- CSTPP1: enables, IPI with RAB29 PMID:25416956; IPI with PNMA5 PMID:25416956; IPI with RAB17 PMID:25416956; IPI with PHF1 PMID:32296183; 10 more
- SNX12: enables, IPI with NCK1 PMID:17474147; IPI with VPS35 PMID:22719997; IPI with ARL6IP1 PMID:25416956; IPI with ARL6IP1 PMID:32296183; 10 more
- RAMP2: enables, IPI with CALCRL PMID:20596610; IPI with CALCRL (occurs in plasma membrane) PMID:22102369; IPI with CALCRL PMID:30115739; IPI with LCN2 PMID:32296183; 146 more
- DSC3: enables, IPI with DSC3 PMID:19717567
- LAMP2: enables, IPI with UniProtKB:P03995 PMID:20797626; IPI with UniProtKB:P47819 PMID:20797626; IPI with ABCB9 PMID:21194361; IPI with BBC3 PMID:26212789; 246 more
- GP1BA: enables, IPI with VWF PMID:12183630; IPI with F2 PMID:12855810; IPI with VWF PMID:15039442; IPI with GP1BB PMID:18674540; 4 more
- DESI2: enables, IPI with RPS7 PMID:28483520; IPI with ARFIP1 PMID:32296183; IPI with BNIP2 PMID:32296183; IPI with SPART PMID:32296183; 8 more
- ACOT11: enables, IPI with HGS PMID:32296183; IPI with MAGEB4 PMID:32296183; IPI with SUOX PMID:32296183; IPI with MKRN3 PMID:32296183; 5 more
- ZSCAN29: enables, IPI with SEC22C PMID:32296183; IPI with ZNF446 PMID:32296183
- TYW2: enables, IPI with LNX1 PMID:25416956; IPI with NUDT1 PMID:32296183; IPI with PRDM6 PMID:32296183
- TAX1BP3: enables, IPI with RTKN PMID:10940294; IPI with GLS2 PMID:11163757; IPI with UniProtKB:P03126 PMID:15492812; IPI with UniProtKB:P06463 PMID:15492812; 43 more
- ATF3: enables, IPI with JUN (occurs in chromatin) PMID:10327051; IPI with RELA PMID:16291753; IPI with FHL2 PMID:18255255; IPI with ATF4 PMID:19164757; 55 more
- MAPKAPK5: enables, IPI with TP53 PMID:17254968; IPI with MAPK6 PMID:20936779; IPI with FOXO3 PMID:21329882; IPI with HSPB1 PMID:21575178; 10 more
- AQP10: enables, IPI with NEMP1 PMID:32296183; IPI with MGST3 PMID:32296183; IPI with PGRMC2 PMID:32296183; IPI with GPR37L1 PMID:32296183; 15 more
- NOCT: enables, IPI with NUP210 PMID:28514442; IPI with NUP210 PMID:33961781
- AGMAT (agmatinase (putative)): enables, IPI with DCX PMID:33961781; IPI with GRID2IP PMID:36115835; IPI with MPDZ PMID:36115835; IPI with DLG4 PMID:36115835; 17 more
- DKK2: enables, IPI with LRP6 PMID:21944579; IPI with KRTAP10-6 PMID:32296183; IPI with LRP6 PMID:33961781
- MAGED1: enables, IPI with BRCA2 PMID:15930293; IPI with CD2BP2 PMID:16000308; IPI with PJA1 (occurs in nuclear envelope; occurs in cytosol) PMID:20864041; IPI with DAZAP2 PMID:21516116; 103 more
- HTR3A: enables, IPI with HTR3E PMID:17392525; IPI with HTR3D PMID:17392525; IPI with HTR3C PMID:17392525
- SPNS3: enables, IPI with SYNGR1 PMID:32296183; IPI with STATH PMID:32296183; IPI with STRIT1 PMID:32296183; IPI with PLP1 PMID:32296183; 6 more
- FAM156A: enables, IPI with SAT1 PMID:25416956; IPI with TEX11 PMID:25416956; IPI with ATRIP PMID:25416956; IPI with TFIP11 PMID:25416956; 2 more
- SPDYA: enables, IPI with AQP1 PMID:32296183; IPI with CDKN1B PMID:32296183; IPI with CDK5 PMID:32296183
- SPDYE4: enables, IPI with USP2 PMID:32296183; IPI with GCK PMID:32296183; IPI with QARS1 PMID:32296183; IPI with CKS1B PMID:32296183; 10 more
- POU3F4: enables, IPI with HNRNPU PMID:9105675
- THBS3: enables, IPI with CALR PMID:32814053; IPI with DLST PMID:32814053; IPI with NEK7 PMID:32814053
- ZFHX3 (zinc finger homeobox 3): enables, IPI with RUNX3 PMID:20599712; IPI with TRIM25 PMID:22452784; IPI with KRT40 PMID:25416956; IPI with GOLGA6L9 PMID:32296183; 27 more
- CHRNA4: enables, IPI with CRELD2 PMID:16238698; IPI with LYPD6 PMID:27344019; IPI with CHRNB2 PMID:29720657; IPI with APP PMID:32814053; 5 more
- PGRMC1: enables, IPI with UniProtKB:P00181 (occurs in nuclear membrane; occurs in endoplasmic reticulum) PMID:21081644; IPI with POR (occurs in nuclear membrane; occurs in endoplasmic reticulum) PMID:21081644; IPI with EGFR, CYP1A2, CYP3A4 PMID:26988023; IPI with FECH (occurs in mitochondrion) PMID:27599036; 24 more
- RTN4IP1: enables, IPI with ZYX PMID:29892012; IPI with ZYX PMID:31515488; IPI with UniProtKB:P78358 PMID:32296183; IPI with RUNX1T1 PMID:32296183; 14 more
- HRH3: enables, IPI with RAMP1 (occurs in plasma membrane) PMID:39083597; IPI with RAMP2 (occurs in plasma membrane) PMID:39083597; IPI with RAMP3 (occurs in plasma membrane) PMID:39083597
- NFE2: enables, IPI with PEX14 PMID:11863372; IPI with UniProtKB:Q9DGW5 PMID:20102225; IPI with NFE2L3 PMID:20102225; IPI with NFE2L3 PMID:23661758; 6 more
- SLC25A11: enables, IPI with AHCYL1 PMID:32814053; IPI with CDH1 PMID:32814053; IPI with CALR PMID:32814053; IPI with DLST PMID:32814053; 5 more
- TRAT1: enables, IPI with SEC22A PMID:32296183
- SALL2: enables, IPI with CEP76 PMID:16189514; IPI with NGFR PMID:19131967; IPI with ZMIZ2 PMID:25416956; IPI with CEP76 PMID:25416956
- WFIKKN1: enables, IPI with GDF11 PMID:18596030; IPI with MSTN PMID:23829672; IPI with APPBP2 PMID:32296183
- BIVM: enables, IPI with LMO1 PMID:32296183; IPI with TRIM26 PMID:32296183; IPI with TRAF3 PMID:32296183; IPI with SPANXN2 PMID:32296183; 4 more
- TRIM23 (tripartite motif containing 23): enables, IPI with GEM PMID:16189514; IPI with BRME1 PMID:16189514; IPI with LNX1 PMID:16189514; IPI with ZNF581 PMID:16189514; 232 more
- RPL9: enables, IPI with DHPS PMID:16189514; IPI with ZBTB7B PMID:25416956; IPI with ZBTB14 PMID:25416956; IPI with TRIM37 PMID:25416956; 40 more
- CRYBB1 (crystallin beta B1): enables, IPI with CRYBA4 PMID:17662718; IPI with TERF1 PMID:21044950; IPI with CRYBA1 PMID:21516116; IPI with CRYBA1 PMID:25416956; 7 more
- STX5: enables, IPI with NAPA PMID:16189514; IPI with GOLGA2 PMID:18167358; IPI with SEC24D, SEC24C PMID:18843296; IPI with COG4 PMID:19536132; 49 more
- MARCHF8: enables, IPI with GOSR2 PMID:32296183; IPI with CYB5B PMID:32296183; IPI with ARR3 PMID:32296183; IPI with VAMP2 PMID:32296183; 2 more
- KAT6A: enables, IPI with RUNX2 PMID:11965546; IPI with WDR5 (occurs in nucleus) PMID:20581860; IPI with KMT2A (occurs in nucleus) PMID:20581860; IPI with TP53 PMID:23431171; 1 more
- RAB29: enables, IPI with LRRK2 (occurs in trans-Golgi network) PMID:24510904; IPI with IFT20 PMID:26021297; IPI with LDOC1 PMID:31515488; IPI with LRRK2 (occurs in trans-Golgi network) PMID:31552791; 4 more
- VANGL2 (VANGL planar cell polarity protein 2): enables, IPI with DACT1 PMID:22610794; IPI with PTPN3 PMID:28330616; IPI with HSPA8 PMID:28514442; IPI with DLG1 PMID:30126976; 1 more
- DUOX1: enables, IPI with DUOXA1 PMID:19339556; IPI with DUOXA2 PMID:19339556; IPI with DUOXA1 PMID:33420071; IPI with DUOXA1 PMID:39126279
- EIF4G1: enables, IPI with EIF4A3 PMID:10523622; IPI with UniProtKB:P20965 PMID:10970864; IPI with UniProtKB:P20965 PMID:10996799; IPI with PDCD4 PMID:12054647; 51 more
- SMG6: enables, IPI with TERT PMID:12699629; IPI with SMG7 PMID:20930030; IPI with UPF1 PMID:20930030; IPI with UPF3B PMID:20930030; 10 more
- SCGB1A1 (secretoglobin family 1A member 1): enables, IPI with LMBR1L PMID:16423471; IPI with FN1 PMID:18243143; IPI with TRIM32 PMID:21516116; IPI with TRIM32 PMID:25416956; 9 more
- KLRF2: enables, IPI with CLEC2A PMID:20194751; IPI with CLEC2A PMID:23803857
- RAD54L: enables, IPI with RAD51 PMID:16990250; IPI with TNKS2 PMID:22153077; IPI with NTAQ1 PMID:25416956; IPI with NTAQ1 PMID:28514442; 1 more
- NLGN2: enables, IPI with MPDZ PMID:36115835; IPI with APBA1 PMID:36115835; IPI with TJP1 PMID:36115835; IPI with DLG1 PMID:36115835; 14 more
- E2F6: enables, IPI with TFDP1 PMID:16189514; IPI with TFDP2 PMID:16189514; IPI with TFDP3 PMID:17062573; IPI with TFDP1 PMID:20211142; 21 more
- TNNT2: enables, IPI with MORF4L2 PMID:25416956; IPI with KDM1A PMID:32296183; IPI with TNNT1 PMID:32296183; IPI with TNNI1 PMID:32296183; 4 more
- WWC1: enables, IPI with DYNLL1 PMID:16684779; IPI with SNX4 PMID:17994011; IPI with PRKCZ PMID:18190796; IPI with DDR1 PMID:18190796; 3 more
- PHACTR2 (phosphatase and actin regulator 2): enables, IPI with NCK1 PMID:17474147
- DUX4: enables, IPI with DES (occurs in nuclear periphery) PMID:26816005; IPI with UniProtKB:P31001 PMID:26816005
- RPL22: enables, IPI with UniProtKB:P08392 PMID:11145900; IPI with UniProtKB:P17473 PMID:11145900; IPI with PHF6 PMID:22720776; IPI with SDCBP PMID:27107012; 15 more
- ARL14: enables, IPI with ARL14EP PMID:21458045; IPI with EXOC3L1 PMID:32296183
- IL13RA1: enables, IPI with IFT54 PMID:12935900; IPI with IL4 PMID:18243101; IPI with IL13 PMID:18243101; IPI with IL13 PMID:20223216; 1 more
- FIS1: enables, IPI with DNM1L PMID:12861026; IPI with MARCHF5 PMID:16874301; IPI with PEX11B PMID:17408615; IPI with PEX19 PMID:18782765; 26 more
- TACO1: enables, IPI with SAT1 PMID:16189514; IPI with CIB4 PMID:32296183; IPI with GOLGA6L9 PMID:32296183; IPI with KRT34 PMID:32296183; 13 more
- AANAT: enables, IPI with BHLHE40 PMID:25416956; IPI with MDFI PMID:25416956; IPI with BHLHE40 PMID:25910212; IPI with MDFI PMID:25910212; 3 more
- JUP (junction plakoglobin): enables, IPI with PECAM1 (occurs in cell junction) PMID:10801826; IPI with PKP2 PMID:11790773; IPI with PTPRJ PMID:12370829; IPI with TCF7L2 PMID:14661054; 61 more
- POU6F1: enables, IPI with ACOT7 PMID:32296183; IPI with NFYC PMID:32296183
- MED14: enables, IPI with MED24 PMID:24882805; IPI with MED25 PMID:24882805; IPI with MED15 PMID:24882805; IPI with MED23 PMID:24882805; 10 more
- GATD3: enables, IPI with MRPL53 PMID:32296183
- CCNE2: enables, IPI with CDK2 PMID:15232106; IPI with CDKN1A PMID:15232106; IPI with CDK2 PMID:23455922; IPI with CDK2 PMID:23602568; 21 more
- SPCS2: enables, IPI with UniProtKB:P0DTC2 PMID:34232536; IPI with SPCS3, SEC11A, SPCS1 PMID:34388369; IPI with SPCS3, SEC11C, SPCS1 PMID:34388369
- TBC1D9: enables, IPI with GABARAPL1 PMID:22354992; IPI with MAP1LC3A PMID:22354992
- SCOC: enables, IPI with SCHIP1 PMID:20195357; IPI with FEZ1 PMID:22354037; IPI with UVRAG PMID:22354037; IPI with TCF4 PMID:25416956; 12 more
- SNTB1: enables, IPI with ABCA1 PMID:16192269; IPI with ADRA1D PMID:18468998; IPI with ADRA1D PMID:21115837; IPI with ADRA1D PMID:26617989; 42 more
- AP1B1: enables, IPI with UniProtKB:P35585 PMID:23415225; IPI with EGFR PMID:24189400; IPI with UniProtKB:P35585 PMID:24843023; IPI with MSGN1 PMID:32296183; 23 more
- C2orf76: enables, IPI with UniProtKB:Q6FHY5 PMID:32296183
- CYBA: enables, IPI with NCF1 PMID:11733522; IPI with NCF2 PMID:11733522; IPI with NOX3 PMID:15824103; IPI with NCF1 PMID:16326715; 9 more
- TOP2A: enables, IPI with TP53 PMID:10666337; IPI with YWHAE PMID:10788521; IPI with DFFB PMID:10959840; IPI with HDAC1 PMID:11062478; 16 more
- PARPBP: enables, IPI with PCNA PMID:22153967; IPI with RAD51 PMID:22153967
- CYB5D2: enables, IPI with HCK PMID:32296183; IPI with TMEM11 PMID:32296183
- ABCB8: enables, IPI with C10orf88 PMID:25063848; IPI with CCDC51 (occurs in mitochondrion) PMID:31435016
- PTX3: enables, IPI with CFH PMID:19050261; IPI with FCN1 PMID:19632990; IPI with CFH PMID:19632990; IPI with FCN2 PMID:19632990; 15 more
- ZW10: enables, IPI with KNTC1 PMID:11146660; IPI with ZWILCH PMID:12686595; IPI with RINT1 PMID:15029241; IPI with USE1 PMID:15029241; 15 more
- KRT85: enables, IPI with CYSRT1 PMID:32296183; IPI with KRT34 PMID:32296183; IPI with KRT36 PMID:32296183; IPI with KRT37 PMID:32296183; 21 more
- NRIP2: enables, IPI with BANP PMID:25416956; IPI with ZNF76 PMID:32296183; IPI with BANP PMID:32296183; IPI with HDAC7 PMID:32296183
- SI: enables, IPI with MGAM (occurs in brush border membrane) PMID:36968271
- SMIM5 (small integral membrane protein 5): enables, IPI with SGTA PMID:32296183; IPI with ARFIP1 PMID:32296183; IPI with EHHADH PMID:32296183; IPI with PRRT2 PMID:32296183; 3 more
- FATE1: enables, IPI with EMD PMID:16189514; IPI with RNF183 PMID:16189514; IPI with TMEM11 PMID:21516116; IPI with BIK PMID:21516116; 129 more
- CLPB: enables, IPI with UCHL3 PMID:19615732; IPI with CEP70 PMID:25416956; IPI with PHB1, MAVS, AKAP1, PHB2 PMID:31522117; IPI with UCHL3 PMID:33961781
- SENP6: enables, IPI with CENPI PMID:20212317
- GAGE5 (G antigen 5): enables, IPI with GMCL2 PMID:16189514; IPI with TERF2IP PMID:21044950; IPI with GMCL2 PMID:21516116; IPI with GMCL1 PMID:21516116; 2 more
- MEP1B: enables, IPI with MMP9 PMID:23123160; IPI with TSPAN8 (occurs in plasma membrane) PMID:27180358; IPI with MEP1A PMID:9288916
- CAMKK1: enables, IPI with YWHAH PMID:18242179; IPI with GARRE1 PMID:28514442; IPI with YWHAE PMID:32707033; IPI with YWHAH PMID:32707033; 15 more
- DPF3: enables, IPI with SMARCA4 PMID:32459350; IPI with HDGFL2 PMID:32459350; IPI with SMARCC1 PMID:32459350; IPI with SMARCD1 PMID:32459350
- CMIP (c-Maf inducing protein): enables, IPI with PIK3R1 PMID:20018188; IPI with UniProtKB:Q80SY4 PMID:20018188; IPI with TSR2 PMID:32296183; IPI with TRIM54 PMID:32296183; 1 more
- SLA (Src like adaptor): enables, IPI with EGFR PMID:16273093; IPI with EGFR PMID:24658140; IPI with NCOA2 PMID:28514442; IPI with EGFR PMID:31980649; 7 more
- KHDRBS2: enables, IPI with KHDRBS3 PMID:16189514; IPI with RBMX PMID:16189514; IPI with UniProtKB:P84586 PMID:19282290; IPI with TYK2 PMID:21516116; 62 more
- NFKB2: enables, IPI with UniProtKB:Q9WUL6 PMID:11239468; IPI with MEN1 PMID:11526476; IPI with NFKB1 PMID:14743216; IPI with NFKBIA PMID:14743216; 24 more
- DCAF16: enables, IPI with CUL4A, DDB1 PMID:16949367; IPI with UniProtKB:P04608 PMID:22190034
- SFTPA1: enables, IPI with DMBT1 PMID:10101009; IPI with UniProtKB:P75409 PMID:15845487
- RHOD: enables, IPI with DIAPH1 PMID:18218625; IPI with DAAM1 PMID:18218625; IPI with DIAPH1 PMID:33961781; IPI with DAAM1 PMID:33961781; 1 more
- RILPL1: enables, IPI with RAB8A PMID:29125462; IPI with MOSPD3 PMID:32296183; IPI with PIP4P1 PMID:32296183; IPI with APPBP2 PMID:32296183; 3 more
- UTP6: enables, IPI with GBP1 PMID:28514442; IPI with KLF11 PMID:32814053; IPI with APOE PMID:32814053; IPI with COMT PMID:32814053; 3 more
- SFSWAP: enables, IPI with SF1 PMID:26420826; IPI with CFAP20 PMID:28514442; IPI with CFAP20 PMID:33961781
- FLI1: enables, IPI with SMAD3 PMID:20211142; IPI with SOX30 PMID:25416956; IPI with CTBP2 PMID:25416956; IPI with SIAH1 PMID:25416956
- SPDYC: enables, IPI with PAX6 PMID:32296183; IPI with ARPP19 PMID:32296183; IPI with LZTS1 PMID:32296183; IPI with FCF1 PMID:32296183
- LIMK2: enables, IPI with TPPP PMID:22328514; IPI with HSP90AB1 PMID:22939624; IPI with CDC37 PMID:25036637; IPI with RCN2 PMID:25852190; 15 more
- NBDY: enables, IPI with EDC4 PMID:27918561; IPI with DCP1A PMID:27918561
- KRT71: enables, IPI with KRT13 PMID:25416956; IPI with KRT38 PMID:25416956; IPI with KRT15 PMID:25416956; IPI with KRT31 PMID:25416956; 19 more
- CBFA2T2: enables, IPI with MDFI PMID:16189514; IPI with MDFI PMID:19060904; IPI with PRDM14 PMID:20211142; IPI with MDFI PMID:21516116; 18 more
- STYX: enables, IPI with MAPK1 PMID:23847209; IPI with FBXW7 PMID:27880917; IPI with FBXW7 PMID:28007894; IPI with FBXW7 (occurs in nucleus) PMID:28007894; 1 more
- CCBE1: enables, IPI with STX11 PMID:25416956; IPI with CEP55 PMID:25416956; IPI with KLHL12 PMID:25416956; IPI with KRT36 PMID:32296183; 7 more
- OPRM1: enables, IPI with FLNA PMID:14573758; IPI with RANBP9 PMID:19788913; IPI with WLS (occurs in cytoplasm; occurs in plasma membrane) PMID:20214800; IPI with PENK PMID:23597562; 61 more
- PSMB7: enables, IPI with PSMB1 PMID:14733938; IPI with PSMB9 PMID:14733938; IPI with PSMB6 PMID:14733938; IPI with PSMB5 PMID:14733938; 42 more
- PDLIM2: enables, IPI with ACD PMID:21044950; IPI with ZNF695 PMID:32296183; IPI with GRID2IP PMID:36115835; IPI with MPDZ PMID:36115835; 23 more
- RAB40C: enables, IPI with CUL5 PMID:35512830
- ALKBH4: enables, IPI with DTX2 PMID:21516116; IPI with MLLT3 (occurs in nucleolus; occurs in nucleoplasm) PMID:23145062; IPI with EP300 (occurs in nucleolus) PMID:23145062; IPI with DTX2 PMID:25416956; 12 more
- MBD3: enables, IPI with GATAD2A PMID:12183469; IPI with KDM1A PMID:19703393; IPI with DDX5 PMID:20676135; IPI with HDAC1 (occurs in nucleus) PMID:21258344; 71 more
- ASCC1: enables, IPI with TRAF2 PMID:25416956; IPI with ASCC3 PMID:28514442; IPI with ASCC3 PMID:29997253; IPI with TRAF2 PMID:32296183; 3 more
- PALMD: enables, IPI with ABLIM3 PMID:32296183; IPI with WFS1 PMID:32814053; IPI with ELAVL4 PMID:32814053; IPI with HTT PMID:32814053
- SLC25A17: enables, IPI with PEX19 PMID:10704444; IPI with PEX19 PMID:11402059; IPI with PEX19 PMID:14709540; IPI with UniProtKB:Q6FHY5 PMID:32296183
- ZNF135: enables, IPI with LMO4 PMID:32296183; IPI with UniProtKB:Q49AR9 PMID:32296183; IPI with SCNM1 PMID:32296183; IPI with WWOX PMID:32296183
- STAC2: enables, IPI with ATXN1 PMID:16713569; IPI with LNX1 PMID:25416956; IPI with PRKAA2 PMID:32296183; IPI with ATXN1 PMID:32814053
- RNF186: enables, IPI with BNIP1 PMID:23896122; IPI with SCAND1 PMID:32296183; IPI with PBX3 PMID:32296183
- HEATR1: enables, IPI with UniProtKB:Q76353 PMID:22190034; IPI with MYC PMID:38225354
- SELENOO: enables, IPI with FAM221B PMID:28514442; IPI with FAM221B PMID:33961781; IPI with FAM221B PMID:40205054
- UBA1: enables, IPI with GAN PMID:16227972; IPI with UBE2I PMID:17956732; IPI with UniProtKB:Q76353 PMID:22190034; IPI with OTUB1 PMID:26752685; 4 more
- TTC1: enables, IPI with DYNC1I1 PMID:14985359; IPI with HSP90AA1 PMID:15708368; IPI with HSPA8 PMID:15708368; IPI with RNF41 PMID:25036637; 15 more
- CHAT: enables, IPI with UniProtKB:A0A0A0MR05 PMID:32814053; IPI with CBX4 PMID:32814053; IPI with ELL2 PMID:32814053; IPI with DVL2 PMID:32814053; 98 more
- SPATA31J1: enables, IPI with KRTAP10-9 PMID:25416956; IPI with KRT31 PMID:25416956; IPI with KRT40 PMID:25416956; IPI with NOTCH2NLA PMID:25416956; 1 more
- NAPG: enables, IPI with RAB11FIP5 PMID:11278501
- FBH1: enables, IPI with RAD51 PMID:23393192; IPI with SRC PMID:23954233; IPI with RAD51 PMID:25585578; IPI with APBB1 PMID:32814053; 3 more
- NAA80: enables, IPI with STK16 PMID:32296183; IPI with PM20D2 PMID:32296183; IPI with PPCDC PMID:32296183
- CIAO1: enables, IPI with CIAO2A PMID:16189514; IPI with CIAO2B PMID:16189514; IPI with MMS19 PMID:21516116; IPI with CIAO2B PMID:21516116; 37 more
- SPTB (spectrin beta, erythrocytic): enables, IPI with UniProtKB:P50463 PMID:10751147; IPI with SPTA1 PMID:12820899; IPI with EPB41 PMID:16060676; IPI with SPTA1 PMID:20197550; 3 more
- C19orf47: enables, IPI with NTM PMID:25416956; IPI with GSC2 PMID:32296183; IPI with PSMA6 PMID:32296183
- DCUN1D4 (defective in cullin neddylation 1 domain containing 4): enables, IPI with UniProtKB:P29991-PRO_0000037946 PMID:21911577; IPI with UBE2M PMID:23201271; IPI with RBX1, CUL1, CUL2, CUL3 PMID:26906416
- ZNF365 (zinc finger protein 365): enables, IPI with MCRS1 PMID:16547491; IPI with NDE1 (occurs in centrosome) PMID:16682949; IPI with DISC1 PMID:17389905; IPI with PARP1 PMID:23966166
- CFAP77: enables, IPI with TCF4 PMID:25416956
- RPS21: enables, IPI with RPSA PMID:10079194; IPI with RPSA PMID:16169070; IPI with RPSA PMID:28514442; IPI with ZNF76 PMID:32296183; 3 more
- THAP6: enables, IPI with KRTAP10-7 PMID:25416956; IPI with TNPO2 PMID:32296183; IPI with HSF2BP PMID:32296183; IPI with PSMB1 PMID:32296183; 13 more
- CBFA2T3: enables, IPI with ZNF652 PMID:16966434; IPI with PLXNA3 PMID:20138877; IPI with ZBTB33 PMID:23251453; IPI with ZBTB38 PMID:23251453; 3 more
- SQLE: enables, IPI with SMIM22 PMID:29765154; IPI with CREB3L1 PMID:32296183; IPI with REEP4 PMID:32296183; IPI with TMEM14B PMID:32296183
- ERLIN2: enables, IPI with ERLIN1 PMID:19240031; IPI with ERLIN1 (occurs in nucleus) PMID:21343306; IPI with UniProtKB:P00347 PMID:21343306; IPI with SYVN1 PMID:21343306; 9 more
- TNC: enables, IPI with COL5A1 PMID:20979576; IPI with TLR4 PMID:29150600
- CMKLR1: enables, IPI with RARRES2 PMID:14530373; IPI with RAMP2 (occurs in plasma membrane) PMID:39083597; IPI with RAMP3 (occurs in plasma membrane) PMID:39083597
- SLC15A3: enables, IPI with SLC15A4 PMID:24695226; IPI with NOD2 PMID:24695226; IPI with KRTAP5-9 PMID:32296183; IPI with HOXA1 PMID:32296183; 4 more
- PIGV: enables, IPI with TGFBR2 PMID:32814053; IPI with CBX5 PMID:32814053; IPI with SERPINH1 PMID:32814053
- CDH13: enables, IPI with GHITM PMID:28514442; IPI with HTT PMID:32814053; IPI with GHITM PMID:40205054
- PGAM5: enables, IPI with MAP3K5 PMID:19590015
- PDE3A: enables, IPI with ARFGEF2 PMID:19332778; IPI with ARFGEF1 PMID:19332778; IPI with SLFN12 PMID:31420216; IPI with SLFN12 PMID:34272366; 1 more
- EID2: enables, IPI with EID2B PMID:15970276
- BTN2A1: enables, IPI with STRIT1 PMID:32296183; IPI with MAL PMID:32296183; IPI with NSG1 PMID:32296183; IPI with CTXN3 PMID:32296183; 2 more
- THOC2: enables, IPI with THOC1 PMID:15870275; IPI with ZC3H11A PMID:22928037; IPI with POLDIP3 PMID:22928037
- IL2RB: enables, IPI with IL2 PMID:16477002; IPI with IL2 PMID:22446627; IPI with IL15 PMID:23104097; IPI with IL15 PMID:25416956; 1 more
- BFAR: enables, IPI with TMBIM6 PMID:21068390; IPI with UBE2K PMID:32296183; IPI with UBE2K PMID:32814053
- SGSH: enables, IPI with SUMF1 PMID:15962010; IPI with SUMF1 PMID:33961781; IPI with SUMF1 PMID:40205054
- POP1: enables, IPI with POP4 PMID:15096576; IPI with POP5 PMID:15096576; IPI with RPP25 PMID:15096576; IPI with POP4 PMID:28514442; 5 more
- GHR: enables, IPI with TYK2 PMID:10502458; IPI with UniProtKB:P52332 PMID:10502458; IPI with UniProtKB:Q62689 PMID:10502458; IPI with UniProtKB:Q9JLI4 PMID:10866662; 14 more
